Organism: Homo sapiens
Source: GeneSigDB
Tissue: Liver
Study organism: Human
Platform: Custom cDNA Array
Source paper: PMID 12136251, table41

Genes (33):
EBP, SDC1, LAMP2, HERC1, PHYH, CAT, AKR1C1, SC5D, FH, FDPS, CBS, GATM, SLC25A3, CYB5A, SPP1, CYP2C8, PON2, FN1, INSIG1, TTR, SCP2, CFH, GLDC, RIDA, ITIH2,
DCN, CYP27A1, CLDN1, PCCB, TOP2A, EFNA1, AKR1C2, PEG10

Signature: Liver_Li02_38genes
Table 4. Up-regulated genes in liver cancer patients. A subset of genes is shown with elevated expression in liver cancer patient samples relative to a patient with a normal  healthy liver.  Provided are accession numbers  gene products  the number of patients (Table 1) that showed reduced expression (down) of each gene  the number of patients (Table 1) that showed elevated expression (up) of each gene  and the average ratio of expression levels in cancerous versus normal tissue
